GO term: very long-chain fatty acid catabolic process
Species: Saccharomyces cerevisiae S288C
Database: Gene Ontology annotations
Description: The chemical reactions and pathways resulting in the breakdown of a very long-chain fatty acid. A very long-chain fatty acid has an aliphatic tail containing more than 22 carbons.
Identifier: GO:0042760
Synonyms: very-long-chain fatty acid breakdown; very-long-chain fatty acid catabolic process; very-long-chain fatty acid catabolism; very-long-chain fatty acid degradation
Parent terms: is a very long-chain fatty acid metabolic process; is a fatty acid catabolic process
Aspect: biological process
Evidence codes: IBA biological aspect of ancestor; IGI genetic interaction; IMP mutant phenotype

Genes annotated directly (3):
- PXA2 (ATP-binding cassette long-chain fatty acid transporter PXA2): involved in, IMP PMID:18757502; IGI with PXA1 PMID:21145416; IBA
- PXA1 (ATP-binding cassette long-chain fatty acid transporter PXA1): involved in, IMP PMID:18757502; IGI with PXA2 PMID:21145416; IBA
- FAA2 (medium-chain fatty acid-CoA ligase FAA2): involved in, IGI with PXA2, PXA1 PMID:21145416
